placental abruption
Rattus norvegicus, Rat Genome Database disease ontology annotations

A placenta disease that is characterized by separation of the placental lining from the uterus of the mother.

Identifier: DOID:9667
Synonyms: abruptio placenta; abruptio placentae; placental abruptions
Parent terms: is a placenta disease; is a Obstetric Labor Complications
Evidence codes: ISO sequence orthology

Genes annotated directly (11):
- Ep300 (EP300 lysine acetyltransferase): ISO from ClinVar PMID:25741868
- Trio (trio Rho guanine nucleotide exchange factor): ISO from ClinVar PMID:23033978
- Nos3 (nitric oxide synthase 3): ISO from CTD PMID:11354626
- F2 (coagulation factor II, thrombin): ISO from ClinVar PMID:20301327
- Scn2a (sodium voltage-gated channel alpha subunit 2): ISO from ClinVar PMID:25741868
- Erf (Ets2 repressor factor): ISO from ClinVar
- Proc (protein C, inactivator of coagulation factors Va and VIIIa): susceptibility, ISO PMID:9855597
- Med13l (mediator complex subunit 13L): ISO from ClinVar
- Mthfd1 (methylenetetrahydrofolate dehydrogenase, cyclohydrolase and formyltetrahydrofolate synthetase 1): ISO from CTD PMID:15633187
- Bhmt (betaine-homocysteine S-methyltransferase): ISO from CTD PMID:17376725
- Opa1 (OPA1, mitochondrial dynamin like GTPase): ISO from ClinVar PMID:17722006
